# PMC8335898-12864 2021 7904 MOESM11 ESM.xlsx-up Fts3 Input Vs Fs3 Input-Unnamed 13

Organism: Homo sapiens
Source: Enrichr library Rummagene signatures
Set type: gene sets mined from supplementary tables of open-access papers
Resource: https://rummagene.com/

Labelled up (63):
- ADAM17 (ADAM metallopeptidase domain 17)
- ADAP1 (ArfGAP with dual PH domains 1)
- AGO2 (argonaute RISC catalytic component 2)
- AKT2 (AKT serine/threonine kinase 2)
- ARAF (A-Raf proto-oncogene, serine/threonine kinase)
- BCO1 (beta-carotene oxygenase 1)
- CCDC179 (coiled-coil domain containing 179)
- CD247 (CD247 molecule)
- CHD1 (chromodomain helicase DNA binding protein 1)
- CIPC (CLOCK interacting pacemaker)
- CIRBP (cold inducible RNA binding protein)
- CMTR1 (cap methyltransferase 1)
- COPS5 (COP9 signalosome subunit 5)
- CRACR2A (calcium release activated channel regulator 2A)
- DDX3Y (DEAD-box helicase 3 Y-linked)
- DDX4 (DEAD-box helicase 4)
- DEGS1 (delta 4-desaturase, sphingolipid 1)
- DESI1 (desumoylating isopeptidase 1)
- DMTN (dematin actin binding protein)
- DNAJC3 (DnaJ heat shock protein family (Hsp40) member C3)
- DUSP1 (dual specificity phosphatase 1)
- EIF4G1 (eukaryotic translation initiation factor 4 gamma 1)
- EMC9 (ER membrane protein complex subunit 9)
- ERO1B (endoplasmic reticulum oxidoreductase 1 beta)
- FITM1 (fat storage inducing transmembrane protein 1)
- FOXN3 (forkhead box N3)
- FUNDC2 (FUN14 domain containing 2)
- GSE1 (Gse1 coiled-coil protein)
- GTF3C3 (general transcription factor IIIC subunit 3)
- HACD1 (3-hydroxyacyl-CoA dehydratase 1)
- HMGN2 (high mobility group nucleosomal binding domain 2)
- ICE2 (interactor of little elongation complex ELL subunit 2)
- IGF2R (insulin like growth factor 2 receptor)
- MINK1 (misshapen like kinase 1)
- MMUT (methylmalonyl-CoA mutase)
- MOB4 (MOB family member 4, phocein)
- MSRB1 (methionine sulfoxide reductase B1)
- MTERF3 (mitochondrial transcription termination factor 3)
- NCOA2 (nuclear receptor coactivator 2)
- NEURL1 (neuralized E3 ubiquitin protein ligase 1)
- NOC3L (NOC3 like DNA replication regulator)
- NR6A1 (nuclear receptor subfamily 6 group A member 1)
- NTRK3 (neurotrophic receptor tyrosine kinase 3)
- ODF1 (outer dense fiber of sperm tails 1)
- PAQR7 (progestin and adipoQ receptor family member 7)
- PBRM1 (polybromo 1)
- PLA2G6 (phospholipase A2 group VI)
- PNPLA2 (patatin like domain 2, triacylglycerol lipase)
- PPP1R21 (protein phosphatase 1 regulatory subunit 21)
- RBFA (ribosome binding factor A)
- SDC2 (syndecan 2)
- SDHC (succinate dehydrogenase complex subunit C)
- SFTPC (surfactant protein C)
- SLC1A4 (solute carrier family 1 member 4)
- SLC5A1 (solute carrier family 5 member 1)
- SLC6A6 (solute carrier family 6 member 6)
- SMAD1 (SMAD family member 1)
- SPEF2 (sperm flagellar and cilia associated 2)
- SREBF2 (sterol regulatory element binding transcription factor 2)
- SRSF4 (serine and arginine rich splicing factor 4)
- SRSF5 (serine and arginine rich splicing factor 5)
- TNFSF10 (TNF superfamily member 10)
- TUBB2A (tubulin beta 2A class IIa)

Study: PMC8335898
